# SP140L (SP140 like nuclear body protein)

Organism: Homo sapiens
Source: ChEA3 tissue library, lung
Content: genes co-expressed with the factor in samples of this tissue

Co-expressed genes (300):
SP100 ANKRD44 CLEC2D ACAP1 CASP8 SLFN12L ITK RNF125 IKZF1 IKZF3 RHOH ZNF831 SP140 MCOLN2 MAP4K1 ARHGAP15 RINL NLRC3 NLRC5 EVI2B CARINH TNFSF14 RCSD1 FNBP1 INPP5D
RP11-705C15.2 TMC8 JAK3 TRIM22 PARP8 CYTH4 LY9 TRAF3IP3 SP110 PHF11 TRGV10 SCML4 IL10RA TNFRSF9 CLEC2B DOCK8 RORA ISG20 APBB1IP PTPN22 KLRD1 PTPRC PDE3B PTPN2 CD37
PPP2R2B DEF6 GVINP1 CXCR4 RASSF5 SIDT1 CD96 DENND2D HSH2D STK10 ARHGAP9 ITGAL STAT4 TMSB4XP4 ZC3H12D DOCK2 CD48 ZAP70 IFI16 SETDB2 EVI2A GPR155 CRACR2A RRN3P1 CD69
BTN3A1 IL7R SS18L2 KMT2E CD84 LY75 PSMB9 SAMD3 VAV1 CAMK4 PLAAT4 SOCS1 ARAP2 FRG1HP RAC2 DOCK10 ZNF708 GAB3 IPCEF1 BCL11B ITGA4 LTB SKAP1 PSTPIP1 GPR132
CD53 NCKAP1L GMFG TRBC1 CDC14A ARPC2 ZNF80 AKNA GBP5 RASAL3 ICAM3 PYHIN1 ANKRD12 ARHGAP25 RASGRP1 HYCC2 SYTL1 SLA IFITM1 LEPROTL1 HCLS1 GPR171 SH2D2A PARVG TANK
TCAF2 TXK RP11-217O12.1 CBLB NFATC2 PRSS40A PLXDC1 PSMB8 TRIM38 JAKMIP1 SH2D1A CD52 AOAH PTPN7 APOBEC3D LCP1 HERPUD2 EMB TRAT1 SNX20 KIF21B FCMR MGAT4A LIMD2 GNG2
LCP2 ZNF430 C9orf78 CCDC88B KLRK1 PEBP1P3 CASP4 CYTIP STK17B NAAA FGD3 C21orf91 AC109486.1 RIPK3 CD2 HCST CRLF3 UBE2L6 P2RY10 MBP CNOT6L PITPNC1 GPR65 RESF1 UBASH3A
PRKCH CH17-472G23.2 RGS1 LPXN SELPLG SEPTIN1 RASA2 PIK3CD PPP3CC IL16 PSME1 TBC1D10C TRBC2 CLK3 ELMO1 SLAMF7 FCRL3 BTG1 CTD-2287O16.1 RAB27A TIGIT MYO1G AAK1 SRGAP3 LIME1
SYNRG MOB3A MSL3 PPP2R5C PIK3IP1 CD28 CD3E TMEM170A TNFSF8 VENTXP4 SPN PTPRCAP GIMAP7 RNASET2 SAMD9 CYLD LINS1 MEI1 SARAF ZNF253 TESPA1 ARHGAP45 ATF7IP P2RY8 AC013264.1
CCL4 MCUB IL27RA PRDM1 TRAF5 GIMAP1 TAGAP SAMD9L GIMAP2 TMC6 CD6 RP11-75L1.2 CD5 SYTL2 REL RP11-686D22.10 WHAMM PIK3R5 CORO1A FABP2 TAP1 IRGM RP11-572P18.1 RP11-693N9.2 STK17A
IL32 PTGER4 LCK RPS2P24 APOBEC3G IL21R RP11-583F2.1 GIMAP4 CD247 PATL2 ARHGAP30 LDLRAD4 NLRP1 DUSP2 ZC3HAV1 APOBEC3H TSC22D3 DENND1C GZMM ICOS CD3D TRGC2 ZNF568 GIT2 IL2RG
OXNAD1 TOMM20P2 KLRB1 GBP2 ZFYVE28 ITM2A LSP1 CEP85L PAG1 ARRDC5 SYTL3 FYN TERF2IP LYST P2RX7 TMEM105 ALOX5AP GPRIN3 KLRC4 ZNF506 RUBCN GVQW1 RNF149 GPR174 RP4-583P15.14
